Urticarial plaque
Homo sapiens, Human Phenotype Ontology gene annotations

A well-circumscribed, intensely pruritic, raised wheal (edema of the superficial skin) typically 1 to 2 cm in diameter.

Identifier: HP:0030351
Parent terms: is a Skin plaque

Genes with this phenotype in their diseases (1):
- ADA2 (adenosine deaminase 2): deficiency of adenosine deaminase 2 (OMIM:615688, 3/5)
